# minimize

Organism: Homo sapiens
Source: Harmonizome dataset GeneRIF Biological Term Annotations
Set type: biological term
Association: gene-biological term associations from literature-supported statements describing functions of genes
Measurement: association by literature curation

Genes (13):
- ACADSB (acyl-CoA dehydrogenase short/branched chain)
- AKT2 (AKT serine/threonine kinase 2)
- BMP4 (bone morphogenetic protein 4)
- CFH (complement factor H)
- CXCL8 (C-X-C motif chemokine ligand 8)
- HLA-DRB1 (major histocompatibility complex, class II, DR beta 1)
- IL2RA (interleukin 2 receptor subunit alpha)
- LTF (lactotransferrin)
- MAD2L1 (mitotic arrest deficient 2 like 1)
- MKI67 (marker of proliferation Ki-67)
- P2RX4 (purinergic receptor P2X 4)
- TP53 (tumor protein p53)
- UCP3 (uncoupling protein 3)
